Organism: Homo sapiens
Source: Enrichr library Reactome 2022
Set type: genes taking part in a curated pathway
Resource: https://reactome.org/download-data

Genes (44):
- ADAM17 (ADAM metallopeptidase domain 17)
- BAG4 (BAG cochaperone 4)
- BIRC2 (baculoviral IAP repeat containing 2)
- BIRC3 (baculoviral IAP repeat containing 3)
- CASP8 (caspase 8)
- CFLAR (CASP8 and FADD like apoptosis regulator)
- CHUK (component of inhibitor of nuclear factor kappa B kinase complex)
- CLIP3 (CAP-Gly domain containing linker protein 3)
- CYLD (CYLD lysine 63 deubiquitinase)
- FADD (Fas associated via death domain)
- IKBKB (inhibitor of nuclear factor kappa B kinase subunit beta)
- IKBKG (inhibitor of nuclear factor kappa B kinase regulatory subunit gamma)
- MADD (MAP kinase activating death domain)
- MAP3K7 (mitogen-activated protein kinase kinase kinase 7)
- NSMAF (neutral sphingomyelinase activation associated factor)
- OTUD7B (OTU deubiquitinase 7B)
- OTULIN (OTU deubiquitinase with linear linkage specificity)
- RACK1 (receptor for activated C kinase 1)
- RBCK1 (RANBP2-type and C3HC4-type zinc finger containing 1)
- RIPK1 (receptor interacting serine/threonine kinase 1)
- RNF31 (ring finger protein 31)
- RPS27A (ribosomal protein S27a)
- SHARPIN (SHANK associated RH domain interactor)
- SMPD2 (sphingomyelin phosphodiesterase 2)
- SMPD3 (sphingomyelin phosphodiesterase 3)
- SPPL2A (signal peptide peptidase like 2A)
- SPPL2B (signal peptide peptidase like 2B)
- TAB1 (TGF-beta activated kinase 1 (MAP3K7) binding protein 1)
- TAB2 (TGF-beta activated kinase 1 (MAP3K7) binding protein 2)
- TAB3 (TGF-beta activated kinase 1 (MAP3K7) binding protein 3)
- TANK (TRAF family member associated NFKB activator)
- TAX1BP1 (Tax1 binding protein 1)
- TNF (tumor necrosis factor)
- TNFAIP3 (TNF alpha induced protein 3)
- TNFRSF1A (TNF receptor superfamily member 1A)
- TRADD (TNFRSF1A associated via death domain)
- TRAF1 (TNF receptor associated factor 1)
- UBA52 (ubiquitin A-52 residue ribosomal protein fusion product 1)
- UBB (ubiquitin B)
- UBC (ubiquitin C)
- USP2 (ubiquitin specific peptidase 2)
- USP25 (ubiquitin specific peptidase 25)
- USP4 (ubiquitin specific peptidase 4)
- XIAP (X-linked inhibitor of apoptosis)

Gene list: TNF Signaling R-HSA-75893
